Organism: Candida tropicalis MYA-3404
Source: Gene Ontology annotations
Aspect: biological process
Evidence codes: IEA electronic annotation

Genes annotated directly (1):
- POT1-2 (Pot1-2p): acts upstream of or within, IEA

Further genes annotated to more specific terms (185):
FDH1, CDC53, MAL2, PR26, GCV1, CTRG_05036, PEX5, PLB3, CTRG_01499, RPT5, DOA4, CTRG_01270, FBA1, ATG9, CRZ1, CTRG_04324, CTRG_04237, CTRG_05888, RTT101, CNB1, DUG3, RPT4, ADH1, POX1-3, LIP7,
CTRG_06109, ENG1, GPD2, ACF2, PLB5, PET127, CTRG_03025, CTRG_01131, PPR1, GPM1, CTRG_04611, MKC1, CTRG_01393, CTRG_00534, CTRG_06023, CTRG_02543, ENO1, CTRG_00273, CTRG_01633, POX1, UGA2, PGI1, APG7, DBR1, CTRG_00472,
IRE1, ATC1, UBP6, RBK1, MSU1, CTRG_02089, GPD1, SPO1, CTRG_04248, CTRG_04851, DFG5, ARD, PDA1, UBR1, UBP13, RPN4, CDG1, VMA2, RTG1, HGT4, CTRG_02053, VPS34, PXP2, RPT2, SUC1,
CTRG_01426, AFL1, YUH2, CTRG_02895, CTRG_02896, ARO8, CDC4, HMX1, CTRG_05682, TIP120, CTRG_01134, CTRG_04898, ARG83, MEC1, PRE5, LIP1, GAL7, CTRG_03885, GLK1, CTRG_01088, CTRG_01907, GAL10, PUP2, PLB4.5, SOU1,
MSI3, CHT4, CTRG_01046, CTRG_01442, RAD23, CTRG_03559, CTRG_01346, RPT1, CTRG_04184, SNF1, CTRG_03667, CTRG_00217, CTRG_02659, CTRG_03923, PRE9, PGA56, GDB1, DUR1,2, ARO9, GPH1, CTRG_02226, CTRG_02816, ZCF13, GAL1, CTRG_00250,
PRE10, GCV2, RTG3, CTRG_02113, CTRG_03917, AFG3, GCV3, CTRG_04997, CTRG_01733, PHM5, UBP1, RPT6, CTRG_03020, CPA1, HPD1, CTRG_04623, PDE1, SPO72, CTRG_03720, CTRG_00875, CTRG_04177, PFK2, DCR1, CTRG_02092, NAG1,
CTRG_02569, PGK1, CTRG_00171, CTRG_02799, CTRG_02894, RAD53, CAT1, PUT1, CTF1, CTRG_00656, CTRG_02332, FOX2, DCW1, HXK1, NAM7, GDE1, CTRG_05676, GPM2, PFK1, SKP1, CTRG_00611, DAC1, CTRG_02897, CTRG_02723, CTRG_05457,
NTH1, CTRG_03162, CTRG_05912, CAT2, CTRG_00809, CTRG_00743, CTRG_02341, CDC19, SCL1, CTRG_03052

GO term: catabolic process
A cellular process consisting of the biochemical pathways by which a living organism breaks down substances. This includes the breakdown of carbon compounds with the liberation of energy for use by the cell or organism.
Identifier: GO:0009056
Synonyms: breakdown of chemical; breakdown of molecule; breakdown of substance; catabolism; cellular breakdown; cellular catabolism
Parent terms: is a metabolic process
Child terms with annotated genes: allantoin catabolic process (3); polyphosphate catabolic process (2); autophagy (17); macromolecule catabolic process (69); amino acid catabolic process (14); lipid catabolic process (25); carbohydrate catabolic process (33); phenol-containing compound catabolic process (2); tetrapyrrole catabolic process (1); nucleobase-containing compound catabolic process (25); modified amino acid catabolic process (1); indole-containing compound catabolic process (1); hydrogen peroxide catabolic process (2); beta-ketoadipate pathway (1); sulfur compound catabolic process (3); small molecule catabolic process (42); nucleobase catabolic process (1); aldehyde catabolic process (2); nitric oxide catabolic process (1); organophosphate catabolic process (27); imidazole-containing compound catabolic process (1); purine-containing compound catabolic process (15); pyridine-containing compound catabolic process (12); carbohydrate derivative catabolic process (19)
